SOX6 (SRY-box transcription factor 6)
Homo sapiens, ChEA3 tissue library, lymphatic

Content: genes co-expressed with the factor in samples of this tissue

Co-expressed genes (300):
IBA57, AVIL, PDIA3P1, ATRNL1, RP11-680G24.4, CSRNP3, ACAN, LONRF2, CADPS, KIRREL2, SLC8A2, CELF3, DACH1, FEM1A, CCNL1, SEZ6L, PCSK2, CNTNAP5, ESRRG, ISL1, RBFOX1, SSX9P, ACTL6B, TTLL8, NRXN1,
SPMAP2, ATP2B3, AQP10, CLK2P1, KCND2, ZMAT4, USH2A, PSAPL1, RP1-203P18.1, CBLL2, AK4P6, MTCO1P21, OR4C13, SLITRK1, RP1-136J15.5, HINT3, ZIM2, PKIB, CFAP61, AC005477.1, SEMA3E, SAGE2P, RP11-321E2.8, OR4D9, LUZP4,
SOD2P1, ZNF859P, RP11-321E2.7, GRXCR1, AC004022.8, ZNF676, CICP9, RP11-656G20.1, AC092568.1, UBE2V1P11, CRIPTOP2, RP11-560B16.5, RP11-321E2.9, UNCX, FAM166AP2, RP11-272P10.3, RP11-568G20.2, ELOA3BP, CUL4AP1, YPEL5P3, VN1R69P, AKIRIN1P1, RP11-447H19.2, C2orf69P3, MTND5P8,
KCNMB3P1, HMGB1P46, AL357140.1, REXO1L6P, C18orf63, SGO1P1, RP11-551G24.3, AL356806.3, CTC-575C13.4, MTND1P35, AC104131.1, OR7C1, RP3-481A17.1, EZH2P1, AC136352.2, NEUROD4, XPOTP1, RP11-311D14.1, ZNF536, ADAM24P, BARHL1, VTI1BP4, INSM1, RP11-713C19.2, SALL3,
KCTD9P3, ATOH1, DYNLL1P1, RP5-837M10.1, SLC13A1, GAPDHP24, SOX1, RPL18AP15, SNRPD2P1, RP11-552O4.2, OSBPL9P2, MTCO3P43, PCLO, ZNF479, ELAVL4, PAICSP4, IGFBPL1, PCDH8, RPS3AP39, CEACAMP11, BCRP7, SHC1P1, POU1F1, CDK5R2, THAP12P1,
MSI1, KCNJ18, PCDHB18P, RP11-25J3.2, GRM8, IRX2, RP11-65E22.2, POU4F2, RCOR2, AP000361.2, PTPRQ, CCER2, RP4-792G4.3, TCP10L3, RP4-614C10.1, MTND3P22, DNAJB3P, RP11-301G23.1, CTC-441N14.4, RAX, FAM90A17, SLC31A1P1, RP11-249L21.4, BRAFP1, SPATA46,
PTTG3P, UNC79, HNRNPH1P3, POLR3DP1, SKA2P1, RAC1P4, BCO1, TFAP2B, RP6-159A1.2, AC009948.7, PSG6, SHISAL2B, KRT18P20, DPY19L2P1, DUX4L32, AC016734.2, USH1G, DPP10, STK32A, ADAM11, RP11-666O2.4, RP13-492C18.2, PHYHIPL, NACA2, KRT36,
RP11-234A1.1, RP11-211A18.2, RP11-697H10.1, COL22A1, PANX3, EIF4BP2, ASIC4, LRTM2, KLHL10, FDPSP2, RP13-638C3.6, TTL, SYT8, RGS8, CRHR2, SINHCAFP2, CNPY1, HEPACAM2, CD164L2, RP1-99E18.2, RP11-20I20.1, PCNPP5, ELAVL3, YWHAEP5, PRDX1P1,
RP1-4G17.5, SLC47A2, AHCYP4, THSD7B, CHST9, RP11-160C18.2, VWC2, LMOD2, RPL7P11, RP1-179P9.3, BEST2, CYCSP48, HNRNPCP6, FCN2, CEACAMP10, TPI1P1, RP11-240E2.2, SPHAR, CHCHD2P6, RPS3AP34, YWHAZP4, MYO15A, TAC3, PHB1P5, TMEM25,
HMGB1P11, RP11-101E3.5, PBOV1, LDHAL6FP, SPDYE7P, HTR1F, C12orf56, SHC3, MTATP6P26, PCDHB12, NANOGP1, KCNH6, TMEM215, RP11-475E11.9, KCNH7, TMEM253, KCNQ2, NKAIN2, RPS2P48, MYT1L, KCNB2, ADGRA1, SERINC4, NOTUM, DPPA4,
CYP2D8P, RP11-369K16.1, AC104057.1, MC2R, ALLC, POU5F1P4, YBX1P1, ATP8A2, TCERG1L, MSH4, KLF2P4, AC021106.1, NUFIP1P1, RP11-360O19.5, RRM2P3, CPNE6, RP11-404F10.6, RP11-79L9.2, SPATA2P1, NPM1P35, CCDC187, HMGN2P3, ZPR1P1, C14orf132, HNRNPA1P15,
SSXP10, DBF4P1, CNKSR2, ASB11, REPS1, ATF4P3, YWHAZP2, RP11-488L18.1, CELSR2, PSG9, TUBB8, RP11-389C8.1, RP11-529F4.1, CHEK2P2, TEKT2, RPH3A, PDIA2, RP11-93O17.2, RP11-110J1.2, SMIM18, RP11-886H22.1, CNNM1, SRRM3, MCOLN3, AC145141.1
